tyrosinase activity
Mus musculus, Gene Ontology annotations

Catalysis of the reaction: L-tyrosine + O2 = L-DOPAquinone + H2O. This reaction can use both monophenols (such as tyrosine) and catechols (o-diphenols) as substrates.

Identifier: GO:0004503
Synonyms: L-tyrosine monooxygenase activity; monophenol monooxygenase activity; monophenol oxygenase
Parent terms: is a oxidoreductase activity, acting on paired donors, with incorporation or reduction of molecular oxygen, another compound as one donor, and incorporation of one atom of oxygen
Aspect: molecular function
Evidence codes: EXP inferred from experiment; IBA biological aspect of ancestor; IEA electronic annotation; ISO sequence orthology; ISS sequence or structural similarity; TAS traceable author statement

Genes annotated directly (2):
- Tyrp1 (tyrosinase-related protein 1): enables, ISS; IBA; IEA; ISO
- Tyr (tyrosinase): enables, EXP PMID:1537333; TAS PMID:9918801; IEA; IBA; 1 more
